Organism: Homo sapiens
Source: GTRD 20.06 (part 3 of 3)
Method: at least one ChIP-seq meta-cluster of the factor in the promoter, -1000 to +100 bp from the transcription start site

Bound genes, continued:
TRAM1, RNF139-DT, CARD19, MIR17HG, ENSG00000220804, PRDX5, NHLRC2, RAB12, ENSG00000224086, HDDC3, GSPT1, SMC3, CBL, UBE2D2, INTS6-AS1, ENSG00000232983, BMS1P4, AC005786.2, RPS20, LINC01446, CCDC150, SLC19A1, PLCD3, ENSG00000269139, LDHA,
ENSG00000259413, ZNF8-ERVK3-1, VPS13D, TNRC6C-AS1, HNRNPH3, PELATON, KCNK10, ADGRE5, NEK2, LOC124902280, ENSG00000261067, YPEL4, LINC00200, PLAAT3, JUP, ZNF221, ITGB2, KLHL17, UBE2H, MIR194-2HG, AL353803.4, MRPL30, EPHB6, DNAI7, BPNT2,
WHR1, PARL, POFUT2, ENSG00000213160, CASC11, KIF23, KLC4, RNU7-175P, QDPR, KCNK5, COL9A2, MLLT1, MTCH1, AC020922.4, TECR, ZNF816-ZNF321P, TMEM106B, LRRC20, MXD3, SF3B5, SLC39A6, AC004771.3, C14orf93, SMYD2, CREBL2,
DNAJA3, CYP46A1, ENSG00000272888, THUMPD3-AS1, NOL8, SLC20A2, EIF2B5, CELF1, SCFD1, PHIP, LRSAM1, ENSG00000237453, C2orf72, NEU1, BBC3, ALG1, ENSG00000273674, RBM33-DT, EIF3L, CEP350, OGFR-AS1, PTK2B, TOB2, NDUFS4, LIN9,
UBL7, FSTL3, PSMB4, POLRMT, TCP11L1, RPL23, AC008443.4, ENSG00000268858, PRELID2, NDUFAF3, TBC1D20, DDX31, BLOC1S6, CRB2, RAMP3, GALK2, ACTRT2, ENSG00000233975, PXT1, RBIS, NKAP, LINC02863, ATP5MJ, AC007250.1, UQCC5,
LIMD1, ENSG00000260170, RN7SL784P, MEX3B, ENSG00000232380, TM4SF1, AC254629.1, LOC101927702, ZNF747, NXF1, PDE2A-AS1, FRG1, RGS5, CHCHD2P1, GDA, AP3S2, TPST1, ASH1L, ENSG00000264300, FAAH, ENSG00000233695, USF2, SLC1A5, RHOBTB3, ANKRD23,
RNF8, PON2, CACYBP, DGKQ, TARBP2, DPH5-DT, NAPG, RPP14, IFI30, FAAP20, CENPT, SLC38A2-AS1, PRDM16, DLC1, DNAJC6, ZFAND3, SERPINB9, ENSG00000266904, YWHAE, GZF1, SMIM5, HPCAL1, PRDM4, PPT1, CSTF3-DT,
C12orf76, NDUFV3, SPACA9, ENSG00000262099, ENSG00000243584, G3BP2, F2R, RASSF1, TNFRSF19, MTPN, EIF2S3, CASP9, ITGAV, CALR3, ZNF780A, SH2B3, TEX53, KNDC1, MRRF, IPO8, CCDC142, LINC00355, ARMH3, MICAL3, PSMD9,
DLX6, SLC25A42, DCAF17, TMEM128, FUT5, MTG1, SH3GL1, DDX27, ERI1, WTAP, KRTAP5-5, ENSG00000237980, PON1, WHRN, APLP2, HSD17B11, KIAA0825, CCDC169, CRY1, MRPS18A, AP001107.3, NAT14, RNU6-487P, SF3B3, MORF4L1,
APLNR, ARHGAP22, ZNF843, GIPR, MAP1LC3B, DPH3, RAB3GAP2, TASOR2, NUP43, BCL10, GLS, ERICH2, MAU2, ARHGAP12, ATP6V0E1, ENSG00000226419, KLHDC9, FMR1-AS1, PSMB9, H3-3B, RNU4-2, PCSK1N, CD274, AKAIN1, FBXW7,
CRKL, ZC3H18, MPHOSPH6, ENSG00000215154, SMARCC2, PPEF1, IL16, PIGBOS1, NAPEPLD, ENSG00000230157, SCD, AIFM2, PHTF2, EP300, AC087289.2, EIF3K, ZFYVE28, TUBGCP6, AL034548.1, GAR1-DT, CAPZB, OSBPL5, ZFR, SGMS1, ITPR1,
CSPP1, ENSG00000280331, WDR86-AS1, COA5, CCDC92, USP4, PLEKHM3, ENSG00000255198, CEP170, OSBP2, CPNE7, ARHGEF10L, SLC35B1, LOC730668, RTL1, DOK4, SLC20A1, RNA5S12, OTUD4, STK26, UBE4A, PGAM1, IFI27L1, DPY30, ZNF35,
FLACC1, ENSG00000279861, GTF2A1, GEMIN7, ENSG00000282827, TBL1X, WASHC5, PPP6C, RAB33B-AS1, PPP2R3C, AC023813.1, HIPK1, ENSG00000237775, AMDHD2, HDAC4, ZYG11A, MAGOH, DCAF8, CHCHD10, CHMP4B, MAOA, PRKAB1, SART3, AC010504.1, ZNF165,
AMOTL2, ASNS, SVOP, FPGT-TNNI3K, GATAD2B, CCND3, CNNM3, SMU1, TAB3, NUDT17, LIPT2-AS1, ENSG00000223475, ALG3, RECQL4, ENSG00000244036, ENSG00000223768, MAFG-AS1, ENSG00000255267, PLAG1, MCL1, UBE2Q2P1, DDX42, ENSG00000258017, PTGDR2, RASL10A,
LOXL3, SLC22A4, ENSG00000282278, SAP30, MAPK6, ENSG00000223653, AL158835.2, RNASE11, RARS1, BCLAF3, FUS, IPO11, TTC7A, NKPD1, CUL2, ATP6V1B1-AS1, POLR3D, IFT54, POR, NUDCD1, TSR3, STX1A, NRAS, SPCS2, XPNPEP3,
ACTN1-DT, PRKD3, ENSG00000276530, NFATC3, DNAJB1, IRAK2, DDX59-AS1, MBTPS1, FGF19, SASH1, AC026202.2, NRTN, NEK6, TMEM101, ZNF396, ECHDC2, RAPGEF6, LINC00533, XPR1, INSIG1-DT, ENSG00000281311, ENSG00000266575, AC017083.1, TMC8, ZNF425,
WDR74, ENSG00000197943, SLC2A5, BACC1, DRG1, PHKB, ETV2, MS4A15, ELF3, ARMC9, SLC50A1, ANAPC5, INTS2, ZCRB1, AGBL5-AS1, MAX-AS1, NOC3L, RFWD3, ARHGAP27, ITGB5, SS18L1, AC005096.1, PPARG, MIR4638, OXLD1,
COA8, NFKBIZ, VPS72, ENSG00000261717, COMMD3, EEF1A1P23, SNORD21, MRPL39, RDM1P5, ASPH, MPDU1-AS1, SLC39A4, PPP6R3, PHF3, UBE2E1, MSANTD2, MIR3116-2, CSAD, HRC, ENSG00000230104, MXRA7, ZFYVE16, AK7, RTN2, DDX49,
PACRGL, MIR367, SFPQ, NBN, RNVU1-3, TIGAR, DAXX, RRBP1, FAM171A2, WNT7A, DHX29, ZNF329, PELI3, MTRF1, ZNF770, THUMPD3, SECISBP2L, RPL10, ABHD13, FBXW9, PDE6D, GLRX5, RAD23B, UNC5CL, HSPA4L,
EXOG, PABPC4, RAP2B, NES, TMEM203, NCS1, PGAP2, SCAF11, ZC3H3, H2AC21, ENSG00000234509, ADPRS, AL449266.1, GDPGP1, GPR108, PUM1, AC079305.1, ARPC5, LIX1L-AS1, DEAF1, LINC00958, SERF2, CSTF2, PMS2, CCDC88A,
NAGK, MSTO1, SERPINA3, GCN1, ANKRD36, AC083843.2, PPIP5K2, RNU11, CDK12, ENSG00000277427, BOD1L1, MIR4531, DCTPP1, NCOA2, DRC9, AGRN, USP7, RPL26, PSMF1, KLHDC4, EFNA4, CMTM4, ENSG00000230310, ABCA4, AP001412.1,
AL391095.3, RANBP3, ENSG00000233203, ICE1, BMI1, DRC10, AC084035.1, KPNB1-DT, Y_RNA, AC233992.1, KIF2C, ENSG00000254610, CCDC30, KLF6, ENSG00000260430, SPAG6, PCBD2, ENSG00000251604, MRTFA, TRIM24, ZNF763, MIR5708, ZBED6, ENSG00000237620, TOMM6,
TIMM13, CHD7, ACSL6, PRRT1, TMEM86B, MEF2A, SUGCT, BX284668.6, KLHL27, PHOSPHO2, MIR22HG, GRIK4, PCGF3-AS1, GTF2H2C, DHFR, NR2F2, TMEM41A, MIR4470, KIF23-AS1, DUS3L, ENSG00000262633, SLC9A1, PABPC1, RNF145, BMPR1A,
CYP4V2, LOC124900275, DHCR7, ENSG00000245322, MC1R, MRPS5, NCKIPSD, MED6, DDIT3, ZDHHC14, DTX4, GPX4, ARFRP1, C8orf88, TMED5, RHOC, ISY1, DSTN, DNTTIP2, HSP90AA1, CRAMP1, TLE5, AL596087.3, SH3BP5L, ZFP36L1,
SNORA16A, NRF1, FMC1, SLC7A6, ENSG00000225173, DDX1, ZNF641, CABP2, CDK11A, RBM8A, MEN1, RAB24, KLF16, OGFOD2, ZNF554, GPRC5D-AS1, AC020656.1, RNASEH1-DT, PAICS, RPS15A, EIF4ENIF1, AC118553.1, MYOM1, CASTOR3P, C15orf40,
MTG2, STKLD1, KHK, AC079305.3, NR2F1-AS1, MITD1, VPS33A, AC100793.2, ZNF595, C21orf58, NAMPT, CPOX, TSC22D4, C1D, REL-DT, GPBP1L1, GPRC5C, P4HA2, ZNF107, USP40, RBM12B-DT, ENSG00000271220, KNCN, SLC25A37, MCEE,
SCAND3, PLOD3, GGA3, GOLPH3, GLO1, LINC00850, LTBP4, KDELR1, MTERF3, RIN1, UNC50, SPMIP4, ENSG00000223725, SLC52A3, RIPK1, MTLN, TMEM41B, SCMH1, LINC02069, MIR4672, ENSG00000245958, DHX33, TYW5, DDX11L17, C1QTNF1,
FYCO1, PRAM1, ENSG00000197670, AC091965.1, CENPU, TFR2, SCAMP5, SLC31A1, AL354984.1, XRRA1, WRNIP1, FGD6, CDH4-AS1, ARHGEF19, ENKD1, APBA1, SNX24, SLC9A8, POLDIP3, AURKAIP1, NOM1, SSC5D, INSYN1, PROS1, TMEM121,
SMG1P1, ENSG00000283580, FBXO46, SMARCD2, LOC124904695, ATXN2-AS, TOX4, ZNF700, MYO1A, C2CD5, EIF2B3, KRT16, ENSG00000250877, AC090844.2, TMEM170A, PPP1R3D, ZC3H4, CCSAP, GOT2, MYO15B, PIGG, ENSG00000226553, LOC105374524, AL499627.1, MPHOSPH10,
SRPK2, GET4, AC133919.1, RTEL1, ENSG00000256028, DPF1, PARP16, LINC01775, ENSG00000180385, CCNDBP1, SMAD5, LMTK2, RAD21, CAMTA2, SNORD101, PYURF, PHF8, RNF40, FBXO8, SURF4, LOC100421116, TMCO4, TGS1, DET1, HK1,
FAM120B, OAZ3, RNFT1, ITGA3, AL591845.1, ABCA7, LOC124904154, ENSG00000228407, PFKP, SNCB, ENSG00000280359, STC2, H2AZ2-DT, OXTR, PRSS8, ACTB, MYADM, UBE3B, XPOT, IFI6, AL356488.2, PITX3, ARRB1, PBLD, ENSG00000259755,
SIRT6, LTBP1, RNU2-17P, HTR3A, TMEM232, RAB11A, ENSG00000224157, SOCS5, SNORA21, ENSG00000164393, GID4, LINC01215, GALM, CBX3P2, RALGAPA1, ST3GAL2, DIABLO, CTCFL, VPS4A, EEF2K, AUNIP, FKBP1A, AL590302.2, BCRP8, ENSG00000258072,
HIGD1C, TSGA10, SAMD11, MANEA, CWF19L1, CDK6-AS1, KLF7, PCED1A, SOD1, EXO1, RNF6, BCAN-AS2, MLF2, ZNF8-DT, ZNF20, PPFIA3, LOC101929270, LINC01144, PDS5A, CDK2AP1, ENSG00000225760, UBE2S, ENSG00000267477, ADAMTSL5, ENSG00000257303,
TRIM52, SAMD14, ENSG00000228274, INO80B, SVIL, B4GALT7, TTLL11, RFK, HECTD1, PHRF1, ENSG00000255234, ACMSD, TTPAL, KRTCAP2, GADD45GIP1, EP400, RAD9B, RBBP5, ENSG00000283577, GTF3C2-AS2, AIDA, TRAF6, TMEM134, PLEKHJ1, RNU6-227P,
ATAD3A, AF111167.1, MIR153-1, LARS1, ENSG00000261553, AC090607.5, RNU6ATAC, ENSG00000229666, TMEM44, LOC105371773, RRP1, DPM3, ENSG00000259251, MNS1, NPIPB8, LUC7L3, ENSG00000275198, SQLE, MOB3B, KMT2D, KPNA6, ENSG00000203321, RRAGC-DT, SCO1, TNFRSF10C,
FZD5, MAP3K5, KAT14, KIAA1671, ENSG00000249846, HCFC1R1, RUFY4, CARF, H2AC20, FECH, CDC25B, TM4SF19-AS1, NFU1, LGR4, DNAJC30, MPZ, RUBCN, EMG1, MTMR12, NALT1, ENSG00000271918, ZNF496, USP25, TTC1, SPIRE2,
YBEY, LETMD1, CIZ1, UBE2L6, SESN1, MALAT1, CTPS2, EPHB4, RNA5SP242, STAU2, SNAP47, AC009403.2, ENSG00000254233, BFSP1, FLNB, AP000757.2, CELSR2, VMP1, GTF3C1, ENSG00000279772, LINC01275, ENSG00000258620, ENSG00000170919, MTX1, QRICH1,
SPMIP8, SMC4, ATXN7, ITIH1, TTC21A, ENSG00000267179, PPP2R5A, RIT1, SIRPB3P, ZNF646, CHST9, PLEKHF2, KANTR, HSPE1, MCM6, BCAT2, ADARB1, KCTD19, ZNF582, ACY1, H2BC12, RBM4B, KCTD5, GFI1B, ENSG00000281938,
GPR17, PCF11, SDHAF3, MAP3K8, PCMT1, MTHFD2L, TOB1-AS1, CARHSP1, ATCAY, KANK3, GPN3, CFL1, AP005329.3, LOC124907725, SNAP23, ENSG00000279746, DIXDC1, AP3M2, GPR137, SAMD3, NAA38, ENSG00000261459, ARHGAP29-AS1, AMN1, SECISBP2,
TOR1A, ATP5MC3, GOLIM4, ENSG00000228293, MAN1A1, AL031665.2, NDUFB2, RELA, NIPBL, NEMP1, AP1M2, HNRNPLL, AKAP3, AATF, UBE2O, CSAG1, LNPK, SNX16, NCKAP1, TRGV1, TEFM, ENSG00000196605, WDR53, LINC02453, ENSG00000243802,
ENSG00000181135, BCL6B, MYO19, PJA2, CDIPT, ZNF106, AP000781.1, NDUFAF6, RPL6, ADPRHL1, POLR3E, FBXO5, DOCK7-DT, ENSG00000236796, FSIP1, MIR6077, IER3, MYC, ENSG00000236352, ABCB10, EIF4G3, NBPF1, NSMCE2, ENSG00000271380, ENSG00000266202,
RAB33B, ENSG00000259687, MAML3, CCDC137, ENSG00000272677, ATP23, OGT, LMTK1, SNHG25, SLC9A4, PTGES2, CRTAC1, HDAC7, SRGAP3, ENSG00000273259, TSSC4, CDC42EP4, ENSG00000232065, DEPDC1B, KMT2C, CD99L2, ZNF48, MLEC, NDUFV1, PACSIN2,
TCERG1, PGD, ADAMTS7P4, TNFRSF25, VARS2, ERCC6L2, NR6A1, PYCR3, INTS11, GDF15, SPIN2B, COG2, ATL3, DENND3, CR2, OARD1, DYRK2, CDV3, RBCK1, TRA2B, RMP24, ZNF195, MOV10L1, SLC61A1, RPSAP31,
XRCC1, IWS1, AC008438.2, ZDHHC17, LINC00853, SCMH1-DT, RPL36, TNFAIP8, ZCCHC24, EGLN2, ATIC, ARMC6, MED4, ERBB3, ETFBKMT, GPHN, CHRM4, FAM174C, TTLL3, FBXO2, RNA5SP89, WDR43, FICD, RPS7, ILK,
FAM186A, RAD18, MCUR1, ZNF232, RAP1A, ROR2, SLC6A6, DLAT, CFAP69, ENSG00000225511, ODAD1, FAM8A1, PTPRF, TRUB1, CTDP1, SENP1, NUS1, PRRT2, ENSG00000158169, RBM38, HNRNPUL1, ZNF615, TMEM143, TYMS, SMCR2,
RNU6-883P, PLEKHA1, CERS6, RAB27A, DECR2, ARL6IP5, EFCAB14-AS1, MTMR9, ACAT1, FNBP1, CPSF7, LYN, AC104534.1, ANKRD53, CASP3, ARHGEF12, RPUSD1, PGS1, H2AC6, SRC, MIR4733, CCNI, VRK3, KIAA0586, MAFK,
TCEA1, DDX46, NDUFA12, ENSG00000228624, SNHG17, HERC5, YJU2, LACTB2-AS1, NDUFB10, BMP8A, GCGR, ENSG00000232298, CENPH, ENSG00000228791, ZMIZ1-AS1, ENSG00000279306, ENSG00000236519, POLRMTP1, RASL11A, FOXJ3, YWHAZ, TMPPE, SNHG10, DKK1, MFNG,
TRAPPC6B, CIRBP, TTC5, EOLA1-DT, HSPA6, EARS2, ZNF81, ARFGEF2, HTR6, MCM4, ENSG00000232022, PLCXD1, RADIL, WASL, GIT1, PWP1, ATP6V0D1, PSMD5, SNORA57, SRSF5, NDUFA9, CENPW, FAM91A1, C16orf86, ANO8,
TRNAU1AP, TESMIN, TLN2, LRMDA, MDK, ENSG00000256861, AL031595.3, LINC02363, NET1, ZFX, PRPF40B, RBFOX3, PIM1, GFPT1, CTDNEP1, ENSG00000268870, CEMIP2, ARPC5L, IGHMBP2, PREB, ENSG00000272931, LINC01547, RMND1, PKP4, ID3,
RNF144A, ENSG00000227482, MRM3, MTIF2, HAUS5-DT, RTRAF, ERLIN1, SMIM7, MIR3143, H2BC11, PYGL, SETD2, PPM1G, HIST1H3B, ENSG00000254854, SNORD3J, ACSF3, TRADD, DNAH14, USP15, FAM184A, TTF1, PRAME-AS, TFAM, GFER,
ZC3H7A, LINC01126, PMS1, TLCD3B, SLC7A5P1, NOP2, FOXRED1, LOC102723324, PDHX, FBXO24, ENSG00000269514, RNF168, PSMG2, GNAI2, ABR, LOC105370645, HS1BP3, TMC4, NUP42, FADS1, H2AC8, C19orf47, STK40, CCDC106, ATP13A2,
RFX1, TTI1, CFAP276, TOPBP1, NOSIP, MAPKAPK5, MRPL44, ENSG00000228432, SCAF4, POLN, CEP44, ATP2C2, FBF1, MMP24OS, INKA2, ADO, ITGA9, ZZEF1, SNORD45C, TBC1D19, CCDC59, AL158152.2, POGLUT1, ENSG00000271495, ENSG00000256632,
MRPL55, MIX23, LDLR, TGM2, ENSG00000223624, FO704657.1, CSRP1, GPR85, ABHD14B, GRM2, ZNF766, AC010719.1, RPL34-DT, SPRYD4, PNPLA6, ALG10B, AC005332.1, CASP7, ZNHIT2, NUMA1, PLCD1, MIAT, PHPT1, MIR7977, GEMIN6,
MCM7, HSD3B7, SPOUT1, RGL2, GCC1, RCAN1, PLEKHG4, DCP1A, SIRT1, PHF12, SPHK2, SPTSSA, LEMD3, NAA40, FLOT1, SCAP, ENSG00000238166, ERGIC3, LOC124901355, SHF, PSMA1, SLC41A2, ACBD5, ZNF487, SIL1,
GPHRA, LINC01426, PLEKHB2, RN7SL684P, WWC1, ENTPD1-AS1, ENSG00000246100, CDC42BPG, ENSG00000278952, AUP1, TGIF2, PPIH, UPP2, STAT3, BRWD1, CAPN5, SLC7A7, ZNF669, RPL18A, ANGPTL6, NOX5, CORO7, TPI1P2, METTL5, ITGB3,
UQCRC1, ENSG00000269153, TAF10, CISD3, SEPTIN7P13, KAT7, L2HGDH, ENSG00000245910, SLC6A7, CNOT2, NFE2, AIFM3, CDKN3, FMC1-LUC7L2, TANGO2, MIR3130-1, RRAGC, SIPA1, RIPOR1, THAP11, ABCA17P, HNF4A, BAIAP2, GALE, RANBP9,
HOXB5, ZNF395, KXD1, HMGB1, SACM1L, MARCHF2, TUT1, RNF43, LAMTOR5-AS1, AL049747.1, CLIP1, TPP2, ENSG00000249494, RNF130, UBE2D3, PPHLN1, SOCS7, ACSM1, ENSG00000259467, TP53BP1, THRB, AL353708.3, AP001363.2, AC116036.2, SNRNP35,
WDR24, YDJC, ASAP3, RHOD, CTTN, BLTP2, TBC1D3P5, HTRA2, ARAP1, SYT7, KIFAP3, BIRC3, ENSG00000278050, ENSG00000243024, LBHD1, MIR4648, TRIM39, ZNF76, GRIK1-AS3, SNHG12, AL513165.1, ECD, RAB6A, ENSG00000235371, SPEN,
CCDC57, INTS1, RMC1, MARCHF8, ENSG00000257433, ENSG00000267360, GAR1, GAS2L1, THEM4, CPLX2, ARK2N, COQ5, ATP5F1E, CLPSL1, MICU3, ENSG00000196826, TRIP4, PYCR1, PRSS27, ZNF391, RNF14, CATSPERG, POMP, CCDC12, ENSG00000278144,
JSRP1, H2BC5, MAG, ARHGEF7, ESPL1, SBDSP1, DNAJB12, GNB2, NADK, CRLF3, AC103724.3, SELENOK, EMC10, IGLV1-47, RXYLT1, AC023794.6, ATP8B1-AS1, NUP133, KIF21A, FAM187A, WDR18, FBXO25, COMMD3-BMI1, ADPRM, ENSG00000235189,
RWDD3, PTOV1-AS1, YPEL1, B3GAT3, ZEB1, RAD51D, ENSG00000258881, UCP3, RHCE, SLC38A2, TUBB8, SHANK1, LOC100505942, KRT15, MRPS34, RAB27B, AC025766.1, MTERF4, AP000769.2, AARSD1, EIF3F, USPL1, MCFD2, RHAG, DBR1,
N4BP2L1, ATP6V1G2, SARDH, LRP1, AHCYL1, ZNF521, LEMD2, GPI, SRSF11, SPTAN1, VGLL4, FBXO15, DHCR24, TUBB4B, MIR148A, FKBP8, SLF1, UCP2, DLL1, LINC01962, ENSG00000256206, EIF1AD, LOC105375070, EHD1, LINC01409,
SLC24A1, PEDS1, HNRNPL, BBS12, DNAJA2, ZNF767P, ENSG00000259171, CCDC159, ENSG00000276805, CCS, ASB15-AS1, PWWP2A, AC010327.5, NOP16, ST3GAL3, MUL1, SERTAD2, MYO9B, PLEKHM2, DEFB124, GUCA2B, BTF3L4, SYNCRIP, ENSG00000276302, PELI1,
GLB1L, ANK1, TJP1, CENPQ, TSSK3, CFL2, ATF1, SEC24A, NECAB2, HIST2H2AA3, RNU6-743P, MLLT6, MATR3, PKD1, GP6, ZNF586, CD164, FAM114A2, ZNF236, SLC39A8, TGIF1, CETN3-AS1, KIF18A, ARL8B, COPS2,
MTFP1, AC006115.1, SAMHD1, KDM3A, SELPLG, ZC3H12C, TPM1, ENSG00000228175, WAC, TOR1B, LOC107985532, ATG7, ENSG00000259080, AL355803.1, RGL1, LINC01089, CFAP74, RBM43, TACR1-AS1, PFDN6, PRKAB1-AS1, H3-3A, GALK1, ENSG00000259164, PPP4R2,
ENSG00000268790, GJA3, ZNF524, UBIAD1, ZBTB11, GSE1, ENSG00000233529, ENSG00000235072, MELTF, EIF3EP3, CHCHD5, SNAP29, HMX3, TCF7, ZMAT1, VCP, H2BC15, NCAM2, ZNF778, TRAFD1, RN7SL75P, KIAA1614, MREGP1, CDH24, ENSG00000156273,
C8orf33, RBSN, IRF2BPL, SNRPB, SLC4A1AP, PDZD9, ENSG00000163156, PDPR2P, MAIP1, TMEM229B, DNM1, TIPARP, ENSG00000272146, ACIN1, BANP, CHD9, SERPINB1, MYCBP2, SMUG1, BDH2, IRF7, VMAC, MORN4, MAPK8IP3, MRPL20,
RNF114, IPO13, CASZ1, DKKL1, NELFB, ACSL5, MIR1250, LINC00112, NCAPH2, MRPS31, EIF2D, ACOX2, HEXA-AS1, NMNAT1, ENSG00000132832, JARID2-AS1, MOB3A, ATP5MC2, PLA2G6, TAP1, SULT2B1, VRK2, LEO1, TJP3, CDC25A,
INO80B-WBP1, TSLIG3B, LINC02008, OTX1, ALAS1, FARP2, ARHGAP25, CLN8-AS1, MIR516B2, RTN4RL2, RPS16, TIGD6, NDUFV2-AS1, WDCP, ENSG00000258457, ZNF26, STAG2, CILK1, ZNRF1, AP4E1, CROCCP2, PELP1, VGF, ENSG00000228917, FOXN2,
FGFR4, NPM3, LINC03143, FADD, LOC105371062, PSTK, AC073896.4, PIGW, METTL1, DNAJC25-GNG10, C1orf35, ENSG00000254635, DCTN5, AGO2, LOC124904890, FAM13A, PLEKHG5, ENSG00000272741, ENSG00000280987, ZNF775, ENSG00000282682, PAXIP1-DT, CHPT1, ATP6V1H, ANGPTL8,
MTREX, DSN1, DSCAML1, DPP8, AC123595.2, PICALM, AL049597.2, REPS1, FANCG, TGFBR3, YJU2B, ASB16-AS1, RANBP2, COL16A1, CLCC1, FZD9, RNF24, ACTA2, PADI1, WDR1, TRPV2, PRELID3BP5, HDLBP, AC106820.4, INTS10,
LINC03011, DMXL1, ZBTB40, ERMN, KDM5B, BCRP2, H4C5, TCF3, SDHA, KMT2E, ENTPD6, PAOX, ENSG00000260338, DNAAF19, JADE1, AC106874.1, ENSG00000205622, BARHL1, AC010761.5, ENSG00000260608, KIF15, ARHGEF5, ROCK1P1, TPK1, THAP12,
EIF3B, IGFBP3, ZBTB18, SLC7A8, ENSG00000228450, CCDC124, ENSG00000115239, PCNA, DNLZ, ALS2, DNASE1, CHCHD2, SNAPIN, R3HDML-AS1, PRELID3A, CDC20-DT, STIM2, AKAP1, CKAP2-DT, NKAPP1, SPATA20, ARPP19, PIGC, ENSG00000236200, DNAAF8,
KIF3B, APBB1, BEND6, GORASP2, RUSF1-DT, TMEM144, SDF2, ATP13A4, PMAIP1, TSR2, VDAC2, CARHSP1-DT, SCAMP4, TRIM67, PFKFB4, ZNHIT3, FAM227B, KNL1, MAN2C1, RAB9A, ENSG00000214369, HMGCS1, SNORA50C, RP9P, MYL12-AS1,
PHC3, TMEM259, ATP1A1, VWCE, SRSF4, ENSG00000242073, IFT27, NMT2, POLR3B, GTF2B, AL121944.1, FGGY, NLK, MAPK6-DT, MEMO1, NCBP2AS2, PRDX6, DTWD1, MAGEF1, MIR130AHG, ENSG00000279584, SCAF8, BORCS7, KANSL1-AS1, CARS2,
PURA, AC127002.2, RPLP2, ARL15, RBMS1, ATP6V0CP3, ENSG00000231346, URB2, IL20RB, DAAM1, AAMP, AP4M1, SEC22C, ADGRG3, TDP2, DGAT2, ABHD14A-ACY1, PDCD10, TRMT61B, DNAJC25, SNORD38A, ENSG00000228782, ZSWIM5, NDUFB2-AS1, RAB2B,
ZNF22-AS1, ENSG00000278999, CEBPA, ANP32E, AC025287.2, GFY, RFX2, PLEKHB1, LDLRAD4, AC006116.9, RMND5B, ENSG00000245059, LSP1, SMYD3, AC005379.1, CGN, GADD45G, ETS2, JAK2, ACLY, ZNF627, EIF3A, ZNF443, PYROXD1, SUMF2,
CYP4F12, LMBR1L, ENSG00000230530, ABCC3, XTBD1, INSIG1, NARS1, BRSK1, ZAP70, CNOT9, ALDH1A2, CLK4, PLSCR3, TBC1D24, EIF4G2, NME1, AGK-DT, ISCU, RAF1, LGR6, ENSG00000276685, ACP2, DOHH, ZNF280B, KCNQ1OT1,
AMN1-AS1, CAST, NLRP12, HROB, CLPTM1L, ENSG00000275646, RRP12, ZNRD2, UBE2I, SH3YL1, ARRDC3, TOR1AIP2, LINC02432, DHRS13, RAC1, DPH5, ENSG00000236816, LEKR1, FBXW8, INPP5K, H4C1, MIR4492, LINC01234, COPS8-DT, ETNK1-DT,
USP2, BRD9, ENSG00000254692, PMS2P3, AC117500.3, SMTN, ATXN7L3B, RACK1, SHISA5, TBK1, GRIN3B, TRAPPC1, DYNLT2B, RNF11, ZNF699, ENO1-AS1, QTMAN, ZNF548, ENSG00000233098, OXNAD1, ACP5, METTL21A, AC092944.1, SUPV3L1, PIP4K2B,
SLC35H1, ALKBH5, FER, RBM12B, ENSG00000198106, ORM1, DUSP13B, ACSL1, HSPA1B, MKLN1-AS, AC011468.5, AC145285.6, TXNRD3, CENPS, NUDT16L1, SCNN1A, FAM20A, TMEM250, AKT2, CENATAC, PNPLA3, LRIF1, RNF103, FXN, VTRNA1-1,
ENSG00000280778, SGK1, ME1, TTC3, CDKL1, NPNT, RPAP2, CTSB, FASN, LIN7B, PARD6B, PIP4P2, ENSG00000263809, KDM5C, GTF3C3, CCDC88B, METTL23, GNE, CYP2AB1P, CCZ1P1, GLIS2, NRM, AL121906.1, NPAT, APC2,
SETD1A, BNIP3L, NUFIP2, ZNF791, HCN3, RPSA, NME2, HOOK2, UNC119, PALM, AC005614.1, ENSG00000270316, MET, SAXO4, TUT7, RAPGEF3, MBD4, ERCC5, PPM1D, DMTF1-AS1, USP6NL, SRRM1, ZC3H15, AC126175.2, CYB5D2,
ZC3H6, POLR3K, RPL27, RPUSD2, BFAR, AGL, CEP70, PPP1R13L, ACCS, RSAD1, LRRC36, ENSG00000267858, CTBS, AC093620.1, METTL25, TIPE1, TGFB1, PRNT, DEF8, FRA10AC1, RBM19, ARG2, PCMTD2, ENSG00000280327, SREK1IP1,
ENTPD2, ENSG00000260776, NARF-AS2, DHRS4-AS1, SRRM2, AP000944.1, EHD2, CNOT8, PCDHGA12, RGS14, FAM162A, NETO2, SMAP1, MYO1D, PUSL1, NAGLU, WWOX, DOT1L, TTC39A, CLDND2, CCPG1, TPD52L2, ZNF668, ADAR, RNU6-781P,
RAB30-DT, ENSG00000280247, SMCO4, GPR62, PIN1-DT, ENSG00000278922, WDR7, MIR7-3HG, ZFPL1, LINC00857, EFTUD2, COQ4, SUPT3H, CDC6, CIB1, SH2D6, HMOX2, SEPTIN2, TPT1, CNOT6, PYY2, FXR2, LPIN1, MCM3AP, ATP8B3,
RTL8A, DGKZ, MRPL13, MLXIPL, MRPS12, KATNA1, ZNF566-AS1, DUSP10, PIK3R5, CEP95, WRN, UGCG, AL359710.1, FOXK1, FDFT1, FBXL9P, GDF11, ENSG00000214646, RPL29, PLIN3, SARAF, MIR5093, AP001178.1, CHADL, COMMD6,
AL034428.1, RARA, HCG27, C6orf120, NHLRC1, CSNK2A2, GMPS, NCKAP1L, DDX39B, PRMT3, CEP120, RPS19BP1, ENSG00000272086, ATP2A2, ENSG00000253695, VPS37C, NR1D2, NR1H3, COLGALT1, WDR36, LOC124904917, DDX24, NUSAP1, UBR4, PPM1A,
CYRIB, KBTBD7, MIR3189, ENOPH1, BROX, RNU6-1055P, COMT, GATC, STEEP1, ACYP2, PPAT, STEAP1, LOC124903031, ENSG00000272273, ENSG00000203647, LOC100507250, NUDT7, DNMT1, AC004233.1, JUNB, SLC39A1, EIF3G, POMGNT2, SORD2P, LINC02563,
USP36, FGD2, MIR4506, PDHB, CEBPA-DT, SPNS1, RIOK1, UBL5, PXMP2, TRAPPC3, NME1-NME2, KLHL7, PABIR2, ACTR5, ZBTB45, GTF3C2, AL139384.2, XKR9, AC005828.3, EPS15, CIMIP6, AC093248.1, ZNF354A, TMEM18, ENSG00000251161,
MAP2K2, MTRFR, SP7, ENSG00000186854, TNNT1, ENOSF1, MTPAP, SMIM19, CTNND1, AC068724.1, ATPAF1, TMEM14C, PI4KA, SBNO1, NSDHL, ENSG00000267760, UQCC6, S1PR2, VDAC3, STX16, DTYMK, ANGEL1, DYNC1LI2, CCDC90B, EFEMP2,
ELOVL2, ENSG00000111850, BTG1, PYGB, PKLR, KEAP1, CKS2, AC233992.3, INCA1, PLD6, NDUFB3, INTS12, FXYD6, PDAP1, EML5, CYBA, ID2-AS1, NSUN4, ARIH2, DUSP7, ICAM2, LINC01623, FCAMR, DAB2, ENSG00000271888,
NALF1, HAUS2, ENSG00000139323, AC096649.1, YTHDC2, MRPS33, AC009133.4, RRS1-DT, CST9, FBXO6, MKNK2, SLC26A8, GTF2A2, MLXIP, ANKRD24, ECSIT, CSRP1-AS1, MZT2A, KCTD14, KIF1C, C7orf25, TDP1, NCAPG2, MOGS, HCG18,
ZNF460-AS1, IZUMO4, CPQ, C9orf163, DALRD3, ZSWIM4, XYLB, CASKIN2, COMTD1, YWHAH, IFT38, ENSG00000229498, ATG5, HOXC10, AC004771.4, MIR7845, TMEM14A, ZFYVE9, GVQW3, PRPF31, LMBR1, USP21, ENSG00000281348, AP2A2, OSGIN1,
TMEM181, ENSG00000229143, ZNF56P, RNA5SP131, S100A2, ARSB, CDC25C, RBM17, TCIRG1, EIF1, YKT6, LSR, TMEM120A, APEX1, DNAAF11, RBM42, MACROD1, AQP10, AC021713.1, ENSG00000219274, CRYZL1, RRP8, KRT18, DAZAP2, AL022157.1,
ENSG00000273908, TAOK3, RPS21, IPO9, COX5B, AL138767.1, NEURL1B, EDEM1, COSMOC, FRG1-DT, FAM120AOS, PIF1, ZCCHC4, PUM2, AC010654.1, ABITRAM, DCBLD2, SRSF9, CCDC121, SULT6B1, ENSG00000233547, CCNJL, RNF19A, SLC1A4, DTWD2,
SLC38A4-AS1, PIPOX, BPHL, MINCR, ANAPC10, ZNF410, CIB4, SH3BGRL3, SNX17, RNPS1, ENSG00000258325, ACACA, SOCS3, GARIN5A, REPIN1-AS1, SIRT5, ACSL3, FAM133B, RPL3, EPS8L2, CAD, LINC00574, H1-4, CAMLG, PIEZO1,
SIPA1L1, ENSG00000265257, ZNF271P, ENSG00000226604, ZNF282, GET1, CTNNB1, MALSU1, KDM4A, SS18, MOCS3, VPS36, ASB9, SPEG, VPS16, AC011471.2, HSD11B1L, ENSG00000279063, ENSG00000254140, ANKRD13C-DT, TUFT1, ENSG00000271040, ENSG00000250061, SVBP

Factor: ZKSCAN1 (zinc finger with KRAB and SCAN domains 1)
